actin cytoskeleton organization
Homo sapiens, Gene Ontology annotations

A process that is carried out at the cellular level which results in the assembly, arrangement of constituent parts, or disassembly of cytoskeletal structures comprising actin filaments and their associated proteins.

Identifier: GO:0030036
Synonyms: actin cytoskeleton organisation
Parent terms: is a cytoskeleton organization; is a actin filament-based process
Child terms with annotated genes: actin filament organization (275); actin modification (2); cortical actin cytoskeleton organization (35); establishment or maintenance of actin cytoskeleton polarity (3); actomyosin structure organization (104); myosin filament organization (4); postsynaptic actin cytoskeleton organization (19); presynaptic actin cytoskeleton organization (6)
Aspect: biological process
Further genes annotated only to more specific terms: 309
Evidence codes: IBA biological aspect of ancestor; IC inferred by curator; IDA direct assay; IEA electronic annotation; IGI genetic interaction; IMP mutant phenotype; ISS sequence or structural similarity; NAS non-traceable author statement; TAS traceable author statement

Genes annotated directly (116):
- NPHS2 (NPHS2 stomatin family member, podocin): involved in, IDA PMID:17675666
- RAC1 (Rac family small GTPase 1): acts upstream of or within, IGI with UniProtKB:P17105 PMID:19890013
- FLNA (filamin A): involved in, IDA PMID:10051605; IEA
- RHOJ (ras homolog family member J): involved in, IMP PMID:10967094; IEA
- NPHP4 (nephrocystin 4): involved in, NAS PMID:12006559
- LIMK1 (LIM domain kinase 1): involved in, TAS PMID:10428028; IBA
- WASF3 (WASP family member 3): involved in, IEA; IBA
- KANK1 (KN motif and ankyrin repeat domains 1): involved in, IMP PMID:12133830
- PHPT1 (phosphohistidine phosphatase 1): involved in, IMP PMID:19344975; IDA PMID:27924678
- POF1B (POF1B actin binding protein): involved in, IMP PMID:16773570
- MIR145 (microRNA 145): involved in, ISS (occurs in vascular associated smooth muscle cell)
- SPTA1 (spectrin alpha, erythrocytic 1): involved in, NAS PMID:12820899; IBA; IEA
- ATP2C1 (ATPase secretory pathway Ca2+ transporting 1): involved in, IMP PMID:14632182
- ARPC5 (actin related protein 2/3 complex subunit 5): involved in, TAS PMID:9359840
- GRB2 (growth factor receptor bound protein 2): acts upstream of or within, IMP PMID:8253073
- CORO1B (coronin 1B): involved in, IDA PMID:18775315
- CDC42 (cell division cycle 42): involved in, IDA PMID:11035016
- TJP1 (tight junction protein 1): involved in, IMP (occurs in microvascular endothelial cell) PMID:25753039
- FMN2 (formin 2): involved in, IMP (part of cell migration) PMID:24223803
- CXCL1 (C-X-C motif chemokine ligand 1): involved in, TAS PMID:9725262
- PTK7 (protein tyrosine kinase 7 (inactive)): involved in, IMP PMID:20837484
- MINK1 (misshapen like kinase 1): involved in, IMP PMID:15469942; IBA
- AGAP2 (ArfGAP with GTPase domain, ankyrin repeat and PH domain 2): acts upstream of or within, IDA PMID:12388557
- ELMO1 (engulfment and cell motility 1): involved in, IGI with CRK, DOCK1 PMID:11595183
- INSRR (insulin receptor related receptor): involved in, IDA PMID:21641549
- S1PR2 (sphingosine-1-phosphate receptor 2): involved in, IMP (happens during sphingosine-1-phosphate receptor signaling pathway) PMID:23106337
- MRAS (muscle RAS oncogene homolog): involved in, TAS PMID:9395237
- SPTBN5 (spectrin beta, non-erythrocytic 5): involved in, NAS PMID:10764729; IBA
- SIPA1L1 (signal induced proliferation associated 1 like 1): involved in, ISS; IBA
- ARHGEF18 (Rho/Rac guanine nucleotide exchange factor 18): acts upstream of or within, IDA PMID:14512443
- PIP5K1A (phosphatidylinositol-4-phosphate 5-kinase type 1 alpha): involved in, IMP PMID:20660631
- PACSIN2 (protein kinase C and casein kinase substrate in neurons 2): involved in, TAS PMID:10431838; IEA
- SHROOM4 (shroom family member 4): involved in, NAS PMID:16684770
- FGF7 (fibroblast growth factor 7): involved in, IDA PMID:17449030
- CORO2B (coronin 2B): involved in, NAS PMID:10224093
- PDCL3 (phosducin like 3): involved in, IMP PMID:17429077
- RND3 (Rho family GTPase 3): involved in, TAS PMID:9531558
- TBCK (TBC1 domain containing kinase): involved in, IMP PMID:23977024
- ADD2 (adducin 2): involved in, IC PMID:3693401; IDA PMID:7642559
- ANTXR1 (ANTXR cell adhesion molecule 1): involved in, IDA PMID:16762926
- ARHGEF17 (Rho guanine nucleotide exchange factor 17): acts upstream of or within, IDA PMID:12071859 | involved in, IBA
- FMNL3 (formin like 3): involved in, IMP (part of cell migration) PMID:24223803; IEA
- SYDE1 (synapse defective Rho GTPase activating protein 1): acts upstream of or within, IDA PMID:27917469
- PAFAH1B1 (platelet activating factor acetylhydrolase 1b regulatory subunit 1): involved in, ISS PMID:10729324
- SPTBN1 (spectrin beta, non-erythrocytic 1): involved in, IMP PMID:34211179; IBA
- CRK (CRK proto-oncogene, adaptor protein): involved in, IMP PMID:31311869
- MYH9 (myosin heavy chain 9): involved in, IMP PMID:15869600
- PARVG (parvin gamma): involved in, IEA; IBA
- RHOG (ras homolog family member G): acts upstream of or within, IDA PMID:12545154
- TNIK (TRAF2 and NCK interacting kinase): involved in, IDA PMID:15342639
- RICTOR (RPTOR independent companion of MTOR complex 2): involved in, IMP PMID:15268862
- PDPK1 (3-phosphoinositide dependent protein kinase 1): involved in, TAS PMID:10792047
- SSH2 (slingshot protein phosphatase 2): involved in, IMP PMID:11832213; IBA
- ARHGAP26 (Rho GTPase activating protein 26): involved in, NAS PMID:11998687
- PAK1 (p21 (RAC1) activated kinase 1): acts upstream of or within, IMP PMID:27917469 | involved in, IMP PMID:16278681; IDA PMID:9395435
- ARHGEF11 (Rho guanine nucleotide exchange factor 11): involved in, NAS PMID:10026210
- SSH1 (slingshot protein phosphatase 1): involved in, IMP PMID:11832213; IBA
- PFN2 (profilin 2): involved in, IDA PMID:7758455; IEA
- FGD1 (FYVE, RhoGEF and PH domain containing 1): involved in, IDA PMID:8969170
- EZR (ezrin): involved in, IMP (happens during sphingosine-1-phosphate receptor signaling pathway) PMID:23106337
- FGF10 (fibroblast growth factor 10): involved in, IDA PMID:17449030
- ARPC1A (actin related protein 2/3 complex subunit 1A): involved in, TAS PMID:8978670
- ROCK2 (Rho associated coiled-coil containing protein kinase 2): involved in, IEA; ISS
- RHOA (ras homolog family member A): involved in, TAS PMID:10436159; IMP PMID:19782033
- KIT (KIT proto-oncogene, receptor tyrosine kinase): involved in, IDA PMID:1721869
- CLDN3 (claudin 3): involved in, IMP (occurs in retinal pigment epithelial cell) PMID:27593915
- ROCK1 (Rho associated coiled-coil containing protein kinase 1): involved in, TAS PMID:10436159; IEA; ISS
- ATXN3 (ataxin 3): acts upstream of or within, IMP PMID:20637808
- PARVB (parvin beta): involved in, IMP PMID:15005707; IEA; IBA
- PLEK (pleckstrin): involved in, IDA PMID:10497244; IBA
- ADD1 (adducin 1): involved in, IC PMID:3693401; IDA PMID:7642559
- CYTH2 (cytohesin 2): involved in, TAS PMID:9417041
- CDC42BPA (CDC42 binding protein kinase alpha): involved in, IDA PMID:9418861
- CDC42EP2 (CDC42 effector protein 2): involved in, IDA PMID:10430899
- PIP5K1C (phosphatidylinositol-4-phosphate 5-kinase type 1 gamma): involved in, TAS PMID:19889969
- SDCBP (syndecan binding protein): involved in, NAS PMID:12037664
- NUAK2 (NUAK family kinase 2): involved in, IDA PMID:14575707
- CORO1A (coronin 1A): involved in, IMP PMID:17442961
- PFN1 (profilin 1): involved in, IDA PMID:7758455; IEA
- RAP2A (RAP2A, member of RAS oncogene family): involved in, IDA PMID:15342639
- PDLIM4 (PDZ and LIM domain 4): involved in, IDA PMID:21636573; IBA
- FLNB (filamin B): involved in, TAS PMID:8327473; IEA
- GAS2L3 (growth arrest specific 2 like 3): involved in, IDA PMID:21561867
- SPIRE1 (spire type actin nucleation factor 1): involved in, IMP PMID:21620703
- FSCN1 (fascin actin-bundling protein 1): involved in, TAS PMID:8647875; IDA PMID:9571235
- MTSS1 (MTSS I-BAR domain containing 1): involved in, TAS PMID:12082544
- SPTB (spectrin beta, erythrocytic): involved in, NAS PMID:12820899; IBA
- ARFIP2 (ARF interacting protein 2): involved in, IMP PMID:9312003
- NPHP1 (nephrocystin 1): involved in, NAS PMID:12006559
- DIAPH1 (diaphanous related formin 1): involved in, IEA; ISS
- NF2 (NF2, moesin-ezrin-radixin like (MERLIN) tumor suppressor): involved in, IMP PMID:9537418
- CFL1 (cofilin 1): involved in, TAS PMID:10436159
- BRSK2 (BR serine/threonine kinase 2): involved in, IMP PMID:22669945
- ANXA1 (annexin A1): involved in, IDA PMID:15187149
- KLHL1 (kelch like family member 1): involved in, NAS PMID:10888605
- WASF1 (WASP family member 1): involved in, IMP PMID:29961568; IEA; IBA
- CDK5 (cyclin dependent kinase 5): involved in, TAS PMID:21473899
- MIR143 (microRNA 143): involved in, ISS (occurs in vascular associated smooth muscle cell)
- AMOT (angiomotin): involved in, TAS PMID:16043488; IBA
- ADRA2A (adrenoceptor alpha 2A): involved in, TAS PMID:9624180
- TRIP10 (thyroid hormone receptor interactor 10): involved in, NAS PMID:9210375
- HMCN1 (hemicentin 1): involved in, IMP PMID:29488390
- CXADR (CXADR cell adhesion molecule): involved in, IDA PMID:17675666
- PTPN1 (protein tyrosine phosphatase non-receptor type 1): involved in, IMP PMID:21135139
- DOCK2 (dedicator of cytokinesis 2): involved in, TAS PMID:12176041; IEA
- TAOK2 (TAO kinase 2): involved in, IDA PMID:10660600
- DLC1 (DLC1 Rho GTPase activating protein): involved in, ISS; IBA
- EPB41 (erythrocyte membrane protein band 4.1): involved in, NAS PMID:8434260
- DIAPH3 (diaphanous related formin 3): involved in, IEA; ISS
- INPP5K (inositol polyphosphate-5-phosphatase K): involved in, NAS PMID:10753883
- PARVA (parvin alpha): involved in, IEA; IBA
- PLEK2 (pleckstrin 2): involved in, IBA; IEA
- RAC3 (Rac family small GTPase 3): involved in, IDA PMID:11956649
- SPIRE2 (spire type actin nucleation factor 2): involved in, IMP PMID:21620703; IEA
- WASF2 (WASP family member 2): involved in, TAS PMID:9732292; IEA; IBA
- CLDN19 (claudin 19): involved in, IMP (occurs in retinal pigment epithelial cell) PMID:27593915

Genes annotated directly: involved in, IEA (17):
PFN3, PALLD, CAPZB, DAAM2, DIAPH2, GSN, XIRP2, RHOQ, RAC2, FLNC, WASL, XIRP1, FMNL1, INF2, PLEC, FMNL2, DAAM1

Genes annotated directly: involved in, IBA (48):
- ACAP1 (ArfGAP with coiled-coil, ankyrin repeat and PH domains 1)
- ACAP2 (ArfGAP with coiled-coil, ankyrin repeat and PH domains 2)
- ACAP3 (ArfGAP with coiled-coil, ankyrin repeat and PH domains 3)
- ACTN1 (actinin alpha 1)
- ACTN2 (actinin alpha 2)
- ACTN3 (actinin alpha 3)
- ACTN4 (actinin alpha 4)
- AMOTL1 (angiomotin like 1)
- AMOTL2 (angiomotin like 2)
- ARHGEF10 (Rho guanine nucleotide exchange factor 10)
- ARHGEF10L (Rho guanine nucleotide exchange factor 10 like)
- CAPZA1 (capping actin protein of muscle Z-line subunit alpha 1)
- CAPZA2 (capping actin protein of muscle Z-line subunit alpha 2)
- CAPZA3 (capping actin protein of muscle Z-line subunit alpha 3)
- EHBP1 (EH domain binding protein 1)
- EHBP1L1 (EH domain binding protein 1 like 1)
- FHL3 (four and a half LIM domains 3)
- LDB3 (LIM domain binding 3)
- LIMK2 (LIM domain kinase 2)
- LIX1 (limb and CNS expressed 1)
- LIX1L (limb and CNS expressed 1 like)
- MICAL2 (microtubule associated monooxygenase, calponin and LIM domain containing 2)
- MICAL3 (microtubule associated monooxygenase, calponin and LIM domain containing 3)
- MICALL1 (MICAL like 1)
- OPHN1 (oligophrenin 1)
- PDLIM2 (PDZ and LIM domain 2)
- PDLIM3 (PDZ and LIM domain 3)
- PDLIM5 (PDZ and LIM domain 5)
- PDLIM7 (PDZ and LIM domain 7)
- PHACTR2 (phosphatase and actin regulator 2)
- PHACTR3 (phosphatase and actin regulator 3)
- PRICKLE4 (prickle planar cell polarity protein 4)
- SMTN (smoothelin)
- SMTNL1 (smoothelin like 1)
- SMTNL2 (smoothelin like 2)
- SPECC1 (sperm antigen with calponin homology and coiled-coil domains 1)
- SPECC1L (sperm antigen with calponin homology and coiled-coil domains 1 like)
- SPTAN1 (spectrin alpha, non-erythrocytic 1)
- SPTBN2 (spectrin beta, non-erythrocytic 2)
- SPTBN4 (spectrin beta, non-erythrocytic 4)
- SSH3 (slingshot protein phosphatase 3)
- STARD13 (StAR related lipid transfer domain containing 13)
- STARD8 (StAR related lipid transfer domain containing 8)
- TESK1 (testis associated actin remodelling kinase 1)
- THSD7A (thrombospondin type 1 domain containing 7A)
- THSD7B (thrombospondin type 1 domain containing 7B)
- TLN1 (talin 1)
- TLN2 (talin 2)

Genes annotated directly: involved in, ISS; IBA; IEA (4):
PHACTR4, MICALL2, TESK2, PDLIM1

Genes annotated directly: involved in, ISS (16):
ABI3 FGD4 MRTFA CDC42BPB FGD5 CDC42BPG FGD3 TNXB KLHL17 FSCN2 PDGFA DTNBP1 NF1 AUTS2 FGD6 FGD2

Genes annotated directly: involved in, ISS; IEA (16):
- ABL1 (ABL proto-oncogene 1, non-receptor tyrosine kinase)
- ABRA (actin binding Rho activating protein)
- ASB2 (ankyrin repeat and SOCS box containing 2)
- CTTN (cortactin)
- DMTN (dematin actin binding protein)
- FARP2 (FERM, ARH/RhoGEF and pleckstrin domain protein 2)
- FER (FER tyrosine kinase)
- FOXJ1 (forkhead box J1)
- MKLN1 (muskelin 1)
- PHACTR1 (phosphatase and actin regulator 1)
- PIK3CA (phosphatidylinositol-4,5-bisphosphate 3-kinase catalytic subunit alpha)
- PKP3 (plakophilin 3)
- S1PR1 (sphingosine-1-phosphate receptor 1)
- SRF (serum response factor)
- TRPV4 (transient receptor potential cation channel subfamily V member 4)
- TYROBP (transmembrane immune signaling adaptor TYROBP)

Complexes and other annotated entities (2):
- Filamin A homodimer: involved in, IDA PMID:10051605
- Erythrocyte spectrin complex: involved in, NAS PMID:12820899
